Gene set: SREBP1A 2 UP SCAP INDEP
Species: Homo sapiens
Database: SignatureDB (Staudt laboratory)

Genes (24):
ABCG5, ABCG8, ACSL3, ALDH1A1, AQP8, BLVRB, CBR1, CHRNA4, CORO1C, CYP2C18, DPYSL2, ESYT2, HYCC1, GSTM3, KLF16, MBLAC2, NFE2, ORM2, PLTP, PSTPIP2, RNF146, SCD, SLC25A37, TREX2
